Antigen processing and presentation
Rattus norvegicus, miEAA, KEGG mature

microRNAs (6):
- rno-miR-1-3p
- rno-miR-133b-5p
- rno-miR-17-5p
- rno-miR-181a-5p
- rno-miR-378a-3p
- rno-miR-378a-5p
